Organism: Homo sapiens
Source: DisGeNET, all sources
Class: Disease or Syndrome

Score 0.3 or more (1):
- CFC1 (cryptic, EGF-CFC family member 1)

Score 0.1 to 0.3 (28):
ACVR2B, AP1B1, DNAH5, MEGF8, PCSK5, RFX3, ZIC3, DNAH11, FOXH1, SLIT2, DNAI1, ODAD2, CC2D2A, CPLANE2, BICC1, IFT74, CEP290, TMEM67, DRC1, MMP21, CIROZ, ANKS6, TBC1D32, WDR62, DEMA1,
CCDC39, DNAAF3, CFC1B

Score below 0.1, mostly text-mined (10):
- ADRB2 (adrenoceptor beta 2)
- ANGPT2 (angiopoietin 2)
- VPS51 (VPS51 subunit of GARP complex)
- CASP1 (caspase 1)
- IGF1 (insulin like growth factor 1)
- REN (renin)
- TLR2 (toll like receptor 2)
- NRP1 (neuropilin 1)
- NT5C1A (5'-nucleotidase, cytosolic IA)
- CARD16 (caspase recruitment domain family member 16)

Disease: HETEROTAXY, VISCERAL, 2, AUTOSOMAL
UMLS: C1415817
